Gene list: 12670911-Table3
Species: Homo sapiens
Database: Enrichr library GeneSigDB
Study: PMID:12670911
Set type: gene signatures transcribed from tables of published papers
Resource: https://pubmed.ncbi.nlm.nih.gov/22110038/

Genes (19):
- ABCC8 (ATP binding cassette subfamily C member 8)
- ANGPTL2 (angiopoietin like 2)
- ASIC1 (acid sensing ion channel subunit 1)
- BCR (BCR activator of RhoGEF and GTPase)
- CAP1 (cyclase associated actin cytoskeleton regulatory protein 1)
- CD74 (CD74 molecule)
- DCTD (dCMP deaminase)
- EIF3EP1 (EIF3E pseudogene 1)
- KCNK3 (potassium two pore domain channel subfamily K member 3)
- LHFPL2 (LHFPL tetraspan subfamily member 2)
- MAPK4 (mitogen-activated protein kinase 4)
- PDE8B (phosphodiesterase 8B)
- RHOC (ras homolog family member C)
- RP11-159C21.4
- RP11-401M16.7
- RPL24 (ribosomal protein L24)
- RPS20 (ribosomal protein S20)
- SH3GLB1 (SH3 domain containing GRB2 like, endophilin B1)
- VIM (vimentin)
